GO term: ether hydrolase activity
Species: Macaca mulatta
Database: Gene Ontology annotations
Description: Catalysis of the hydrolysis of an ether bond, -O-.
Identifier: GO:0016803
Parent terms: is a hydrolase activity, acting on ether bonds
Child terms with annotated genes: epoxide hydrolase activity (6); leukotriene-A4 hydrolase activity (1); cholesterol-5,6-oxide hydrolase activity (1); alkenylglycerophosphocholine hydrolase activity (2)
Aspect: molecular function
Evidence codes: IEA electronic annotation

Genes annotated directly (1):
- EPHX1 (epoxide hydrolase 1): enables, IEA

Further genes annotated to more specific terms (8):
- AKR7A2 (aldo-keto reductase family 7 member A2)
- DHCR7 (7-dehydrocholesterol reductase)
- EPHX2 (epoxide hydrolase 2)
- EPHX3 (epoxide hydrolase 3)
- EPHX4 (epoxide hydrolase 4)
- LTA4H (leukotriene A4 hydrolase)
- PPP6R1 (protein phosphatase 6 regulatory subunit 1)
- TMEM86A (transmembrane protein 86A)
